Relations of Homo sapiens SPA17 in curated interaction databases, through Pathway Commons

SPA17 interacts with ACTN2 (IntAct/BioGRID) [PMID 25910212]; AKAP14 (IntAct/BioGRID) [PMID 26186194, 28514442, 33961781]; AKAP3 (BioGRID/HPRD) [PMID 15257753]; AKAP7 (IntAct/BioGRID) [PMID 25416956, 31515488, 32296183, 33961781]; CSAG1 (IntAct) [PMID 32761762]; EAF1 (BioGRID) [PMID 26186194]; EFCAB7 (IntAct/BioGRID) [PMID 26186194, 28514442, 33961781]; FBXO44 (IntAct/BioGRID) [PMID 26186194, 28514442, 33961781]; MYL6B (IntAct/BioGRID) [PMID 25416956, 26186194, 28514442, 32296183, 33961781]; PRKAR2B (IntAct/BioGRID) [PMID 26186194, 28514442, 33961781]; ROPN1 (IntAct/BioGRID/HPRD) [PMID 10591629, 17551920, 25416956, 32296183]; ROPN1B (HPRD) [PMID 10591629]; ROPN1L (IntAct/BioGRID) [PMID 26186194, 28514442, 32296183, 33961781]; SEC63 (BioGRID) [PMID 26186194]; USP33 (BioGRID) [PMID 26186194, 33961781]; WDR45B (BioGRID) [PMID 26186194].